Organism: Homo sapiens
Source: Human Protein Atlas

Genes (331):
ABCA7, ABCC1, ABCC5, ABI1, ACOT13, ADAM22, AFDN, AGER, AMOT, AMOTL1, AMOTL2, ANKRA2, AOPEP, APOC3, AQP4, ARHGAP21, ARHGAP28, ARHGAP9, ARPC1A, ARPC5, ARVCF, ASGR1, ATP23, AUTS2, BORCS8-MEF2B,
BRK1, C11orf52, CACNA1I, CALCR, CAMK2A, CAMK2B, CAMK2D, CAMK2G, CCDC107, CCDC144A, CCDC170, CCDC63, CCDC66, CCDC85C, CCDC88C, CD34, CDC14B, CDC42SE1, CDH1, CDH10, CDH17, CDH2, CDH3, CDH6, CDK5,
CDK5RAP2, CEP68, CERCAM, CFAP418, CFB, CGN, CGNL1, CHCHD7, CHRNB4, CLCA2, CLDN11, CLDN18, CLDN2, CLDN23, CLDN3, CLDN7, CLDN9, CMTR2, COBL, COBLL1, COLEC12, COLQ, CRB3, CTNNA1, CTNNB1,
CTNND2, CTXN1, CXADR, CYBC1, CYP20A1, DCAF13, DCP2, DDB2, DHRS7B, DLG5, DNAJC18, DOC2A, DONSON, DPEP1, DPH1, DPPA5, DSC3, DSG2, DSP, DTNA, EDA2R, EFCAB11, EGFR, ELFN1, ELMO3,
ELOC, ENSG00000244255, ENSG00000284292, ENSG00000285130, EPB41, EPB41L2, EPB41L3, EPHA2, ERBIN, ESAM, ESCO2, F11R, FAAP20, FAM13A, FAM209A, FAM222A, FAT3, FBLIM1, FBLN7, FGFR2, FIBCD1, FLRT3, FLVCR1, FOXA2, FRS2,
FZD2, GALNT12, GAS2L1, GID8, GIPC1, GJA1, GJB3, GJB4, GJB6, GNPAT, GPR142, GPR37L1, HCAR2, HCAR3, HLA-DPB1, HOXC5, HOXD4, HYCC2, IFITM2, IGSF11, IGSF23, IGSF9B, IL13RA2, IP6K2, IQGAP1,
IREB2, IRF2, ITGA9, ITGB4, ITGB6, JCAD, JUP, KCNK13, KIAA0232, LDLRAD3, LMCD1, LMTK3, LNX1, LPP, LRP2, LRRC9, LSR, LYSET, MACF1, MAGI1, MAGI3, MAP2K4, MAPK15, MARVELD2, MATCAP2,
MCMBP, MEF2B, MEIOC, MEPCE, METTL9, MFAP3L, MICALL1, MIGA2, MLKL, MLST8, MOAP1, MPP7, MPZL2, MRPL46, MRPS18B, MTFR1L, MTHFR, MUC3A, MVD, NAMPT, NCAPH2, NECTIN3, NEU1, NHS, NHSL2,
NHSL3, NLGN3, NLK, NPNT, NR2C1, NUDT9, NUMB, OCLN, PAK4, PAK6, PALS1, PARD3, PARD3B, PARD6A, PARD6B, PATJ, PCDH1, PCDH7, PCDHA11, PDGFRA, PDHB, PDLIM1, PDPN, PEAR1, PGCKA1,
PGLYRP2, PGS1, PKP2, PKP3, PKP4, PLEKHA6, PLEKHA7, PLEKHG4, PLEKHG6, PMFBP1, POPDC1, PROM2, PRR15, PSEN1, PTPRB, PTPRJ, PTPRK, PTPRR, PVALB, PYM1, RAB26, RAB3B, RAD51C, RASA4, RASA4B,
RASAL1, RASSF4, RGS19, RPUSD1, RRP7A, S100A14, SAMD4A, SAPCD1, SCAMP1, SCHIP1, SCN8A, SCRIB, SEMA4B, SHKBP1, SHROOM2, SLC12A4, SLC16A1, SLC16A10, SLC16A9, SLC23A3, SLC26A9, SLC2A11, SLC2A12, SLC38A6, SLC44A2,
SLC5A7, SLC6A6, SLC7A2, SLC9A2, SLC9B2, SLCO4A1, SLIT3, SMAGP, SMG1, SMPD2, SNRK, SNX7, SORBS3, SPTLC2, SRC, SRCIN1, STRAP, TBC1D24, TCAF1, TCAF2, TCAF2C, TEDC2, TENM3, TERB1, TES,
TIAM1, TJP1, TJP2, TJP3, TM4SF5, TMEM141, TMEM164, TMEM183A, TMEM186, TMEM222, TNK1, TP53BP2, TP73, TPD52L1, TRIM38, TRMT6, TRO, TSPAN6, TSSK4, UBALD1, VASP, VCAM1, VPS13B, VPS36, VTCN1,
WDR1, ZNF236, ZNF469, ZNF497, ZNF536, ZNF688

Gene class: Cell Junctions (subcellular location)
